# retinol binding

Organism: Sus scrofa
Source: Gene Ontology annotations
Aspect: molecular function
Evidence codes: IBA biological aspect of ancestor; IDA direct assay; IEA electronic annotation

Binding to retinol, vitamin A1, 2,6,6-trimethyl-1-(9'-hydroxy-3',7'-dimethylnona-1',3',5',7'-tetraenyl)cyclohex-1-ene, one of the three components that makes up vitamin A. Retinol is an intermediate in the vision cycle and it also plays a role in growth and differentiation.

Genes annotated directly (3):
- RBP3 (retinol binding protein 3): enables, IBA
- RBP4 (retinol binding protein 4): enables, IDA PMID:9757135; IBA; IEA
- ADH4 (alcohol dehydrogenase 4 (class II), pi polypeptide): enables, IEA

Further genes annotated to more specific terms (2):
CYP2W1, RBP1

Identifier: GO:0019841
Synonyms: vitamin A1 alcohol binding; vitamin A1 binding
Parent terms: is a retinoid binding; is a vitamin binding; is a alcohol binding
Child terms with annotated genes: all-trans-retinol binding (2)
